# esophageal neoplasms; head and neck neoplasms; laryngeal neoplasms; mouth neoplasms; pharyngeal neoplasms

Organism: Homo sapiens
Source: Harmonizome dataset GAD Gene-Disease Associations
Set type: disease
Association: gene-disease associations curated from genetic association studies
Measurement: genetic association by data aggregation from genome-wide association and other genetic association studies

disease cluster belonging to disease group cancer (Genetic Association Database)

Genes (59):
- MDM2 (MDM2 proto-oncogene)
- KDM4C (lysine demethylase 4C)
- GSTM3 (glutathione S-transferase mu 3)
- CDKN2A (cyclin dependent kinase inhibitor 2A)
- GSTA2 (glutathione S-transferase alpha 2)
- POLB (DNA polymerase beta)
- XRCC2 (X-ray repair cross complementing 2)
- ITGA3 (integrin subunit alpha 3)
- TYMS (thymidylate synthetase)
- OGG1 (8-oxoguanine DNA glycosylase)
- LIG3 (DNA ligase 3)
- CDH11 (cadherin 11)
- EPHX1 (epoxide hydrolase 1)
- XRCC1 (X-ray repair cross complementing 1)
- MPO (myeloperoxidase)
- ANKK1 (ankyrin repeat and kinase domain containing 1)
- NAT2 (N-acetyltransferase 2)
- TGFB1 (transforming growth factor beta 1)
- COMT (catechol-O-methyltransferase)
- TGFBR2 (transforming growth factor beta receptor 2)
- ALDH2 (aldehyde dehydrogenase 2 family member)
- GSTT2 (glutathione S-transferase theta 2 (gene/pseudogene))
- TP53 (tumor protein p53)
- CYP3A4 (cytochrome P450 family 3 subfamily A member 4)
- CYP2C9 (cytochrome P450 family 2 subfamily C member 9)
- CYP1A1 (cytochrome P450 family 1 subfamily A member 1)
- ADH1B (alcohol dehydrogenase 1B (class I), beta polypeptide)
- GJB5 (gap junction protein beta 5)
- ERCC4 (ERCC excision repair 4, endonuclease catalytic subunit)
- SULT1A1 (sulfotransferase family 1A member 1)
- NQO1 (NAD(P)H quinone dehydrogenase 1)
- IL1R1 (interleukin 1 receptor type 1)
- ADH1C (alcohol dehydrogenase 1C (class I), gamma polypeptide)
- TNF (tumor necrosis factor)
- CYP1A2 (cytochrome P450 family 1 subfamily A member 2)
- ERBB2 (erb-b2 receptor tyrosine kinase 2)
- DRD2 (dopamine receptor D2)
- CDH1 (cadherin 1)
- CDKN1A (cyclin dependent kinase inhibitor 1A)
- CDH2 (cadherin 2)
- GSTP1 (glutathione S-transferase pi 1)
- WRAP53 (WD repeat containing antisense to TP53)
- DELEC1 (deleted in esophageal cancer 1)
- TNFAIP2 (TNF alpha induced protein 2)
- LZTS1 (leucine zipper tumor suppressor 1)
- MTHFR (methylenetetrahydrofolate reductase)
- CYP2C8 (cytochrome P450 family 2 subfamily C member 8)
- FHIT (fragile histidine triad diadenosine triphosphatase)
- DLEC1 (DLEC1 cilia and flagella associated protein)
- CTNNB1 (catenin beta 1)
- FANCG (FA complementation group G)
- SOD2 (superoxide dismutase 2)
- LTBP1 (latent transforming growth factor beta binding protein 1)
- APEX1 (apurinic/apyrimidinic endodeoxyribonuclease 1)
- ERCC1 (ERCC excision repair 1, endonuclease non-catalytic subunit)
- MGMT (O-6-methylguanine-DNA methyltransferase)
- XRCC3 (X-ray repair cross complementing 3)
- CYP2A6 (cytochrome P450 family 2 subfamily A member 6)
- PCNA (proliferating cell nuclear antigen)
